# nephric duct formation

Organism: Homo sapiens
Source: Gene Ontology annotations
Aspect: biological process
Evidence codes: IDA direct assay; IEA electronic annotation; ISS sequence or structural similarity

The developmental process pertaining to the initial formation of a nephric duct. A nephric duct is a tube that drains a primitive kidney.

Genes annotated directly (3):
- GATA3 (GATA binding protein 3): involved in, ISS; IEA
- PAX2 (paired box 2): involved in, ISS
- BMP4 (bone morphogenetic protein 4): involved in, IDA PMID:10021330

Identifier: GO:0072179
Parent terms: is a epithelial tube formation; part of nephric duct morphogenesis
